WAY-232897
Homo sapiens, Probes & Drugs

Targets (4):
- FTL (ferritin light chain): biochemical pActivity 5.4
- MAPT (microtubule associated protein tau): biochemical pActivity 5.3
- POLB (DNA polymerase beta): biochemical pActivity 5.05
- TP53 (tumor protein p53): biochemical pActivity 4.8
